# NAD binding

Organism: Canis lupus familiaris
Source: Gene Ontology annotations
Aspect: molecular function
Evidence codes: IBA biological aspect of ancestor; IEA electronic annotation

Binding to nicotinamide adenine dinucleotide, a coenzyme involved in many redox and biosynthetic reactions; binding may be to either the oxidized form, NAD+, or the reduced form, NADH.

Genes annotated directly (2):
- A0A8I3N5V7: enables, IBA; IEA
- NUDT6 (nudix hydrolase 6): enables, IBA; IEA

Genes annotated directly: enables, IEA (59):
A0A8I3MEA4 A0A8I3MN01 A0A8I3MR17 A0A8I3N362 A0A8I3N486 A0A8I3N5H2 A0A8I3NBV4 A0A8I3NQC7 A0A8I3P2H8 A0A8I3P3Q2 A0A8I3P4M1 A0A8I3P6L0 A0A8I3PM89 A0A8I3PS87 A0A8I3PZE8 A0A8I3QBL2 A0A8I3QPR4 A0A8I3S9R2 ADH4 AOX2 AOX4 BDH2 CTBP1 CTBP2 GAPDH
GAPDHS GLYR1 GPD1 GPD1L GRHPR HIBADH HTATIP2 IDH1 IDH2 IDH3A IDH3B IDH3G LOC100683724 LOC100688969 LOC102151775 LOC102154094 LOC106558049 LOC106558132 LOC106560188 LOC119863969 LOC119863976 LOC119877479 LOC477441 LOC481849 ME1
ME2 ME3 NDUFS2 NDUFV1 PARP1 SIRT2 SIRT3 SIRT4 UGDH

Further genes annotated to more specific terms (15):
- AIFM1 (apoptosis inducing factor mitochondria associated 1)
- ALDH1A1 (aldehyde dehydrogenase 1 family member A1)
- ALDH1A3 (aldehyde dehydrogenase 1 family member A3)
- CRYL1 (crystallin lambda 1)
- EHHADH (enoyl-CoA hydratase and 3-hydroxyacyl CoA dehydrogenase)
- HADH (hydroxyacyl-CoA dehydrogenase)
- HADHA (hydroxyacyl-CoA dehydrogenase trifunctional multienzyme complex subunit alpha)
- HSD17B8 (hydroxysteroid 17-beta dehydrogenase 8)
- QDPR (quinoid dihydropteridine reductase)
- RNLS (renalase, FAD dependent amine oxidase)
- SIRT1 (sirtuin 1)
- SIRT5 (sirtuin 5)
- SIRT6 (sirtuin 6)
- SIRT7 (sirtuin 7)
- UXS1 (UDP-glucuronate decarboxylase 1)

Identifier: GO:0051287
Synonyms: nicotinamide adenine dinucleotide binding
Parent terms: is a adenyl nucleotide binding
Child terms with annotated genes: NAD+ binding (14); NADH binding (4)
